PMC9574418-mmc7.xlsx-day 28 GSEA Gene Sets-day 28 DOWN GSEA Network
Homo sapiens, Enrichr library Rummagene signatures

Study: PMC9574418
Set type: gene sets mined from supplementary tables of open-access papers
Resource: https://rummagene.com/

Labelled down (97):
- ARHGAP4 (Rho GTPase activating protein 4)
- ARHGEF9 (Cdc42 guanine nucleotide exchange factor 9)
- ATP7A (ATPase copper transporting alpha)
- ATRNL1 (attractin like 1)
- C1GALT1C1 (C1GALT1 specific chaperone 1)
- C1QL3 (complement C1q like 3)
- CADM1 (cell adhesion molecule 1)
- CAMKV (CaM kinase like vesicle associated)
- CDHR3 (cadherin related family member 3)
- CDKL5 (cyclin dependent kinase like 5)
- CLU (clusterin)
- CNKSR2 (connector enhancer of kinase suppressor of Ras 2)
- COL22A1 (collagen type XXII alpha 1 chain)
- CPNE5 (copine 5)
- CTNNA2 (catenin alpha 2)
- CX3CL1 (C-X3-C motif chemokine ligand 1)
- DCX (doublecortin)
- DLG3 (discs large MAGUK scaffold protein 3)
- DRP2 (dystrophin related protein 2)
- EFNB1 (ephrin B1)
- EIF2AK4 (eukaryotic translation initiation factor 2 alpha kinase 4)
- F2R (coagulation factor II thrombin receptor)
- FGD1 (FYVE, RhoGEF and PH domain containing 1)
- FGD3 (FYVE, RhoGEF and PH domain containing 3)
- FGF13 (fibroblast growth factor 13)
- FLNA (filamin A)
- FMR1 (fragile X messenger ribonucleoprotein 1)
- FRMPD4 (FERM and PDZ domain containing 4)
- FSTL4 (follistatin like 4)
- GAS1 (growth arrest specific 1)
- GAS7 (growth arrest specific 7)
- GDI1 (GDP dissociation inhibitor 1)
- GLRA2 (glycine receptor alpha 2)
- GRIPAP1 (GRIP1 associated protein 1)
- HDAC6 (histone deacetylase 6)
- HPRT1 (hypoxanthine phosphoribosyltransferase 1)
- HPS1 (HPS1 biogenesis of lysosomal organelles complex 3 subunit 1)
- IGSF9 (immunoglobulin superfamily member 9)
- KIAA0319 (KIAA0319)
- KIF14 (kinesin family member 14)
- L1CAM (L1 cell adhesion molecule)
- LGR4 (leucine rich repeat containing G protein-coupled receptor 4)
- LIFR (LIF receptor subunit alpha)
- LIMD1 (LIM domain containing 1)
- LIMS2 (LIM zinc finger domain containing 2)
- LMX1A (LIM homeobox transcription factor 1 alpha)
- MAP3K13 (mitogen-activated protein kinase kinase kinase 13)
- MDGA1 (MAM domain containing glycosylphosphatidylinositol anchor 1)
- MECP2 (methyl-CpG binding protein 2)
- MSN (moesin)
- NEDD4 (NEDD4 E3 ubiquitin protein ligase)
- NGFR (nerve growth factor receptor)
- NLGN3 (neuroligin 3)
- NLGN4X (neuroligin 4 X-linked)
- NLGN4Y (neuroligin 4 Y-linked)
- NOTCH2 (notch receptor 2)
- NRK (Nik related kinase)
- OPHN1 (oligophrenin 1)
- PAK3 (p21 (RAC1) activated kinase 3)
- PEAK1 (pseudopodium enriched atypical kinase 1)
- PGRMC1 (progesterone receptor membrane component 1)
- PLXNA3 (plexin A3)
- PLXNB3 (plexin B3)
- PLXNC1 (plexin C1)
- POSTN (periostin)
- PRDM8 (PR/SET domain 8)
- PTPRZ1 (protein tyrosine phosphatase receptor type Z1)
- RAB33A (RAB33A, member RAS oncogene family)
- RAB39B (RAB39B, member RAS oncogene family)
- RHEB (Ras homolog, mTORC1 binding)
- RILPL1 (Rab interacting lysosomal protein like 1)
- RNF6 (ring finger protein 6)
- RP2 (RP2 activator of ARL3 GTPase)
- RPS6KA5 (ribosomal protein S6 kinase A5)
- S100A13 (S100 calcium binding protein A13)
- SDCBP (syndecan binding protein)
- SH3D19 (SH3 domain containing 19)
- SH3KBP1 (SH3 domain containing kinase binding protein 1)
- SHROOM2 (shroom family member 2)
- SIX1 (SIX homeobox 1)
- SIX4 (SIX homeobox 4)
- SLC9A6 (solute carrier family 9 member A6)
- SLITRK3 (SLIT and NTRK like family member 3)
- SLITRK4 (SLIT and NTRK like family member 4)
- SMO (smoothened, frizzled class receptor)
- SPRY3 (sprouty RTK signaling antagonist 3)
- SYN1 (synapsin I)
- THOC2 (THO complex subunit 2)
- TRPV2 (transient receptor potential cation channel subfamily V member 2)
- UBA1 (ubiquitin like modifier activating enzyme 1)
- USP9X (ubiquitin specific peptidase 9 X-linked)
- VAMP7 (vesicle associated membrane protein 7)
- XK (X-linked Kx blood group antigen, Kell and VPS13A binding protein)
- ZC4H2 (zinc finger C4H2-type containing)
- ZDHHC15 (zDHHC palmitoyltransferase 15)
- ZMPSTE24 (zinc metallopeptidase STE24)
- ZMYM3 (zinc finger MYM-type containing 3)
